# Facial hemangioma

Organism: Homo sapiens
Source: Human Phenotype Ontology gene annotations

Hemangioma, a benign tumor of the vascular endothelial cells, occurring in the face.

Genes with this phenotype in their diseases (12):
- STAC3 (SH3 and cysteine rich domain 3): Native American myopathy (ORPHA:168572, very rare)
- GNAQ (G protein subunit alpha q): Sturge-Weber syndrome (OMIM:185300)
- VPS35L (VPS35 endosomal protein sorting factor like): 3C syndrome (ORPHA:7, occasional)
- ASXL1 (ASXL transcriptional regulator 1): Bohring-Opitz syndrome (OMIM:605039, 6/7)
- SRD5A3 (steroid 5 alpha-reductase 3): Kahrizi syndrome (OMIM:612713, 1/3)
- KLHL20 (kelch like family member 20): neurodevelopmental disorder with early-onset seizures, facial dysmorphism, and behavioral abnormalities (OMIM:621390, 1/1)
- GNA14 (G protein subunit alpha 14): Tufted angioma (ORPHA:1063, occasional)
- PPP1CB (protein phosphatase 1 catalytic subunit beta): Noonan syndrome-like disorder with loose anagen hair 2 (OMIM:617506, 1/4)
- DPYSL5 (dihydropyrimidinase like 5): 3C syndrome (ORPHA:7, occasional)
- SETBP1 (SET binding protein 1): Schinzel-Giedion midface retraction syndrome (OMIM:269150); Schinzel-Giedion syndrome (ORPHA:798, frequent)
- WASHC5 (WASH complex subunit 5): 3C syndrome (ORPHA:7, occasional)
- CCDC22 (CCC complex scaffolding subunit CCDC22): 3C syndrome (ORPHA:7, occasional)

Further genes annotated to more specific terms (10):
CD96, DHCR7, ESCO2, GLI3, MGAT2, POR, RBM8A, RECQL4, SLC26A2, TRPM3

Identifier: HP:0000329
Synonyms: Facial hemangiomata
Parent terms: is a Hemangioma; is a Abnormality of facial soft tissue
Child terms with annotated genes: Facial capillary hemangioma (10); Facial midline hemangioma (1)
